mitochondrial alanyl-tRNA aminoacylation
Xenopus tropicalis, Gene Ontology annotations

The process of coupling alanine to alanyl-tRNA in a mitochondrion, catalyzed by alanyl-tRNA synthetase. In tRNA aminoacylation, the amino acid is first activated by linkage to AMP and then transferred to either the 2'- or the 3'-hydroxyl group of the 3'-adenosine residue of the tRNA.

Identifier: GO:0070143
Parent terms: is a alanyl-tRNA aminoacylation; is a tRNA aminoacylation for mitochondrial protein translation
Aspect: biological process
Evidence codes: IBA biological aspect of ancestor

Genes annotated directly (1):
- aars2 (alanyl-tRNA synthetase 2, mitochondrial): involved in, IBA
